Gene list: giant cell tumor
Species: Homo sapiens
Database: Harmonizome dataset DISEASES Text-mining Gene-Disease Association Evidence Scores
Set type: disease
Association: gene-disease associations from automated text-mining of biomedical literature
Measurement: association by text-mining

Genes (197):
CD68, ACP3, ATP6V1A, CALCA, USP6, TNFSF11, CSF1, CSF1R, CTSK, PTH, TP53, LYZ, SH3BP2, SEBOX, CALCR, PDGFRB, PGM1, CD163, TNFRSF11B, ALPG, ALPP, ALPL, TRBC1, IBSP, CLEC2D,
RGS12, PTPRC, CTSS, FLRT2, BGLAP, DNAH8, ZNF133, SIGLEC15, COL6A3, MDM2, NT5M, ADAM12, P2RY2, PTHLH, MMP13, ONECUT2, ATP6V0A1, ENO2, SPP1, TNFRSF11A, RUNX2, FGF23, CD34, PCNA, TES,
MMP9, CA2, ACP5, AHCYL1, ADAM8, TCIRG1, CALD1, THBS3, SLMAP, GUSB, GFAP, TUBA1C, NF1, FN1, AURKB, API5, TXNRD2, NDUFAB1, KRAS, THRA, HRAS, PTH1R, TUBB2A, TGFB2, CTSL,
DIO3, BUB3, SPARC, TUBB, SMUG1, GRM8, ATP5F1B, TGFB1, CXXC5, PLAU, SYP, MMP2, LCK, PDPN, MTOR, AMT, CDKN2A, SLC25A18, ITGB1, CCL23, H3-3B, H3-3A, MRC1, IL6, ADCY1,
BMP5, ACP2, CSF2, IL1B, MET, NT5E, NRAS, S100A9, IGFBP4, SQSTM1, YWHAZ, TLE1, TWIST1, TERF2, MKI67, ADAM28, POT1, CCND1, F8, FOS, VCL, YES1, MON1A, PDXK, MAFB,
FABP3, CYS1, TPRG1L, GRM4, TGFB3, TNFSF10, AMFR, CCR1, SMAD5, NFAT5, MEPE, ATP11A, S100A10, CDH11, MITF, TERT, IGF1, TPP1, EFNA1, CCND3, TNFRSF8, CTSB, AIF1, ITGAV, VIM,
TPX2, ROBO1, MYOG, BSG, GCGR, MSX1, BUB1B, CCNB1, TGFBR2, S100P, TIE1, LMO2, PTEN, BCKDHA, AMD1, NFATC1, NR3C1, CXCL13, S100A8, EGFR, IDH1, FGF3, ALCAM, SFRP4, CEBPB,
PTER, THBS1, MYOD1, CXCL12, HMGA2, TERF1, KRT8, FRZB, EWSR1, NFIB, CALB2, PRRC2A, DLK1, TNC, CCL8, CASP6, ATP4A, ATP12A, IL1R1, CASR, HK2, SERPINA6
